rRNA (adenine) methyltransferase activity
Aspergillus nidulans FGSC A4, Gene Ontology annotations

Catalysis of the reaction: S-adenosyl-L-methionine + rRNA = S-adenosyl-L-homocysteine + rRNA containing methyladenine.

Identifier: GO:0016433
Parent terms: is a rRNA methyltransferase activity
Child terms with annotated genes: rRNA (adenine-N6,N6-)-dimethyltransferase activity (1); rRNA (adenine-N1-)-methyltransferase activity (1)
Aspect: molecular function
Evidence codes: IBA biological aspect of ancestor; IEA electronic annotation

Genes annotated directly (2):
- ANIA_08855 (25S rRNA (adenine2142-N1)-methyltransferase): enables, IBA; IEA
- ANIA_05871 (25S rRNA (adenine645-N1)-methyltransferase): enables, IEA

Further genes annotated to more specific terms (1):
ANIA_03313
